male gonadal cell
Caenorhabditis elegans, WormBase anatomy annotations

cell of male gonad.

Identifier: WBbt:0008209
Parent terms: is a Cell; is a male-specific
Child terms with annotated genes: linker cell (41); gon male vdef (7)

Genes expressed here (1):
- try-5 (Trypsin-like protease try-5): WBPaper00040451 | enriched, WBPaper00065841

Genes expressed here: enriched, WBPaper00065841 (199):
hlh-32, nanp-1, twk-2, rga-6, lin-2, ceh-12, F52A8.3, ZK673.5, acr-24, asp-9, Y53F4B.51, Y37F4.1, K09F6.13, nlg-1, rhgf-1, F52D2.12, sptf-1, ZK622.5, cho-1, Y47D3B.3, F46A8.1, twk-7, K07C11.7, cutl-19, mom-5,
F55C10.5, twk-28, K09F6.10, soap-1, C34F6.10, H01G02.3, lurp-1, nhr-41, nlp-58, F13D12.10, F08G5.3, fbxb-67, rfl-1, lin-18, K09F6.6, flp-18, hst-3.2, npr-25, Y50D4B.2, oig-5, Y37F4.3, col-105, lgc-4, C50E3.6, abts-3,
sod-4, nssp-21, nlp-21, gab-1, F08G5.19, unc-49, F36G3.3, trp-1, T01C1.4, npr-39, C07D10.1, E02A10.7, F37D6.3, pde-1, gem-4, lgc-35, mec-1, zip-7, F45E1.1, lron-9, T19C3.3, cutl-15, rrc-1, gbb-1, tfg-1,
C24H12.2, ser-2, T25B9.3, F46A8.11, blos-2, glb-22, F54E4.4, F21D5.9, ckr-1, pugs-6, T28D6.5, hpo-30, vab-19, glb-30, rskn-1, dmsr-7, glb-29, Y87G2A.2, ZK673.11, twk-48, klp-4, acr-17, C05A9.2, ser-6, mgl-2,
unc-52, K09F6.9, F23C8.13, Y72A10A.1, hot-6, rgef-1, kgb-1, madd-4, F35B3.7, Y53F4B.12, sul-3, zag-1, tsp-7, W04C9.8, frpr-18, npr-34, pkg-2, nssp-22, hhat-1, acr-2, col-130, F46A8.8, hsp-4, dbl-1, unc-17,
nra-1, C46C11.3, nlp-15, Y76B12C.9, lron-5, F08D12.12, mbr-1, ssp-28, E02A10.3, M03A8.3, nep-26, Y119C1B.3, twk-30, nlp-1, ugt-48, twk-35, Y106G6D.8, flp-9, deg-3, eri-1, linc-157, C47E8.3, ilys-4, lgc-38, C13F10.1,
ugt-65, unc-62, gopc-1, C05D12.7, atic-1, fbxl-5, cpna-5, F38G1.3, Y71H2B.4, ZC155.2, AH9.6, dma-1, glb-33, mec-9, ZK54.3, T24F1.4, C04C11.1, pqn-79, zipt-7.1, tmc-1, C25A6.1, dop-2, K09F6.15, sol-1, nlp-45,
hlh-13, K01A11.1, K09F6.14, ckr-2, twk-29, cka-2, nssp-77, hex-5, lge-1, glb-4, F49F1.14, pqn-26, Y22D7AL.16, T26C5.4, nssp-12, frpr-7, srsx-25, paf-2, acy-2, W08A12.3, ets-9, hxk-1, nssp-16, F16C3.1

Further genes annotated to more specific terms (46):
- acr-16 (Acetylcholine receptor subunit alpha-type acr-16)
- arx-7 (Actin-related protein 2/3 complex subunit 5)
- B0207.5 (SUEL-type lectin domain-containing protein)
- bar-1 (Beta-catenin/armadillo-related protein 1)
- cul-3 (Cullin family profile domain-containing protein;Cullin neddylation domain-containing protein;Cullin-3)
- dmd-3 (Doublesex- and mab-3-related transcription factor dmd-3)
- efa-6 (Exchange factor for Arf-6)
- enpp-1 (Ectonucleotide pyrophosphatase/phosphodiesterase C27A7.1;NUC domain-containing protein)
- eor-1 (C2H2-type domain-containing protein;Zinc finger protein)
- gar-3 (Muscarinic acetylcholine receptor gar-3)
- glr-2 (Glutamate receptor 2)
- gon-1 (A disintegrin and metalloproteinase with thrombospondin motifs gon-1;Peptidase M12B domain-containing protein)
- him-1 (Structural maintenance of chromosomes protein 1)
- him-4 (EGF-like domain-containing protein;Ig-like domain-containing protein)
- hlh-12 (Helix-loop-helix protein hlh-12)
- itr-1 (Inositol 1,4,5-trisphosphate receptor itr-1)
- lag-2 (Protein lag-2)
- let-70 (Ubiquitin-conjugating enzyme E2 2)
- lin-17 (Frizzled-4)
- lin-29 (C2H2-type domain-containing protein;Zinc finger transcription factor lin-29)
- lnkn-1 (Protein linkin)
- mab-20 (Semaphorin-2A)
- mab-3 (Protein male abnormal 3)
- mig-2 (Ras-related C3 botulinum toxin substrate 1;Signal recognition particle protein)
- mig-5 (Segment polarity protein dishevelled homolog mig-5)
- msp-3 (Major sperm protein 3)
- nhr-67 (Nuclear hormone receptor family member nhr-67)
- nob-1 (Homeobox protein nob-1)
- pkc-1 (Protein kinase C;Protein kinase C-like 1B)
- plc-3 (1-phosphatidylinositol 4,5-bisphosphate phosphodiesterase gamma plc-3)
- pqn-41 (Polyglutamine-repeat protein pqn-41)
- rbx-1 (RING-box protein 1)
- rme-4 (UDENN domain-containing protein)
- sek-1 (Dual specificity mitogen-activated protein kinase kinase sek-1)
- set-16 (PHD-type domain-containing protein)
- smc-4 (Structural maintenance of chromosomes protein 4)
- sphk-1 (Sphingosine kinase 1)
- srsx-18 (G-protein coupled receptors family 1 profile domain-containing protein)
- srx-45 (Serpentine receptor class X 45)
- swd-2.2 (WD_REPEATS_REGION domain-containing protein)
- swm-1 (Serine protease inhibitor swm-1)
- ten-1 (EGF-like domain-containing protein;Teneurin-1;Tox-GHH domain-containing protein)
- unc-5 (Netrin receptor unc-5)
- wrm-1 (Armadillo repeat-containing protein wrm-1)
- yif-1 (Protein YIF1)
- zmp-1 (Matrix metalloproteinase-A)
